Set: GOBP_NEGATIVE_REGULATION_OF_CELL_GROWTH
Species: Homo sapiens
Database: MSigDB 2026.2.Hs, GO biological process
Description: negative regulation of cell growth
Exact source: GO:0030308

Members (152):
CTDP1, ADAM15, DCSTAMP, NAIF1, NPR1, BCL6, PML, JADE1, RGMA, CDH1, SFRP2, SESN2, FRZB, AGTR2, GDF2, NPPB, FGF13, SPHK2, PSRC1, TGFB2, RTN4R, TCHP, LATS2, SEMA6D, SMARCA4,
OSGIN1, RNF6, PTPRJ, PRDM11, TMEM196, SIPA1, HSPA1A, SLIT2, FOXP1, NPPA, ADIPOR1, RB1, RERG, CDKL3, MSX1, ST7L, OSTN, ING1, DIP2B, CAPRIN2, CRLF3, PAK1, DCC, CDKN2D, PPT1,
CYP27B1, BMP10, SMAD3, ENPP1, NME6, BTG1, WFDC1, SESN1, CDKN1B, MYL2, GNG4, ACVRL1, CCN3, SFRP1, SMAD4, EPHA7, BCL11A, SERTAD3, DACT3, RGS2, INHBA, HYAL1, DCUN1D3, CCAR2, RACK1,
BRCA1, TGFB1, SEMA5A, BST2, G6PD, ZC3H12D, FHL1, TSPYL2, TP53TG5, BDKRB1, CFL1, MINAR1, MEG3, VGLL4, PPARD, SCGB3A1, YY1, CDKN2C, CGRRF1, RTN4, TRIM46, ULK2, SLIT1, DNAJB2, EI24,
CDKN2AIP, SMARCA2, TP53, STK11, ACVR1B, RGS4, WT1, CCDC85B, HYAL2, ESR2, CAV3, HSPA1B, SEMA6C, ENO1, DDX3X, DCBLD2, HNF4A, NDRG3, MT3, MAG, GSK3A, SH3BP4, RBBP7, SOX17, CDKN2A,
BMPR2, SLIT3, CDHR2, IP6K2, MIR199A1, OSGIN2, CDKN1A, PHB1, PPARA, PTPRS, GAS1, ARHGAP4, GJA1, CRYAB, ULK1, MIR199B, SERTAD2, DAB2, PPP1R9B, SEMA3G, SPP1, TOMM70, KIAA0319, STK3, HRG,
MAP2, FBP1
